# response to hormone

Organism: Homo sapiens
Source: Harmonizome dataset GO Biological Process Annotations 2015
Set type: biological process

Any process that results in a change in state or activity of a cell or an organism (in terms of movement, secretion, enzyme production, gene expression, etc.) as a result of a hormone stimulus. (Gene Ontology, GO_0009725)

Genes (621):
BDH1 PRKACA NKX2-2 QDPR TACR3 QRFPR AKT1 OXT CYP11A1 NSMF UCN3 GBA1 TEK OXCT1 USF1 ADCY9 OTC HTR6 CYC1 NGF WNT7A SDC1 AIF1 EIF2B4 AVP
LRP5 PRKACB HHEX NKX3-1 ELK1 ENG CITED4 ARNT2 LMO2 EDN1 BLK FFAR4 EGR2 NCF2 FYN PFKFB1 ATP1A2 EIF2B2 CYP1A2 TH ADCYAP1R1 SMAD6 CCDC62 RAMP3 TRIM25
PLN PTH TAC1 GNG13 GAS2L1 CASP9 CA4 GHRL CYP11B1 KAT2B LONP1 ETS1 MTUS1 HTR1B GNRHR DUSP1 PAX6 AVPR1A NCOA3 GCNT1 UGT2B11 SLIT2 RGS9 PCK2 MYOD1
INPPL1 ADCYAP1 SPHK1 CPS1 GNB4 CA9 FLT3 HCAR1 EPM2AIP1 MDK TGFBR2 CAD SNRPN SLC34A2 SRC IL4R CLDN4 YWHAG MSI1 TLR2 BGLAP OGA GNRH1 EGR1 TRIM16
NOTCH1 ANXA1 GNB2 CYP11B2 CRHR1 KAT5 GCG NEFL HADHA CSK RUVBL2 MAS1 MTAP GCGR UGT1A9 STAT5B PTK2B ADAM9 CA2 TXN2 ADCY4 NR1H3 CEBPA H2AZ1 BDNF
GSK3A SOCS2 HCRTR2 UBE2L3 NR1D1 AKT2 NKX2-1 LCN8 TGFB1 IL22 MC4R CFTR RPS6KB1 TNFRSF11B TSC1 PAK1 TNC EIF2B3 SSTR5 APOBEC1 EREG CD38 AVPR2 SERPINA7 STC2
CTSV EGR4 DHCR24 UGT3A1 ARSB NPC1 TRIM24 CAPN10 URI1 MDM2 UCN2 DRD4 CCL2 TIMP2 RHOQ ARSA TGFBR3 PDGFRB ACVR1 FGR DHH MAPK1 GATA3 IGFBP7 PITX2
ACVR1C CALCR C2CD5 SLC6A4 GATM CRHBP AKR1C4 BID PRKDC ASS1 AGXT SFRP4 CRY1 SLC6A1 ALPL REST UGT1A4 AACS PLA2G1B GPLD1 CRYAB GNAI1 MB TK1 ABCA2
ADCY2 PIK3R2 PRKCI STEAP2 TNFSF10 NQO1 LHCGR SERPINB9 PDPK1 TRH PTPRU GHR APEX1 MMP15 UGT2B17 SERPINA1 UGT1A6 HTR5A BTG2 APOE SST AGL TGFB2 TIMP1 SLC5A5
PDE3B MAP2K1 AANAT MED1 OGG1 GNB1 GRIK4 CACNA1H ROBO2 INPP5K SESN2 ADCY7 MYOG PAQR8 NRF1 IHH PTPRN S100B DEFB1 CDKN1B DENND4C DTYMK CCL21 ACAT1 WNT1
CDKN1A LRP6 SFTPC INHBB POR UBE2B FOXC2 APOB GPR22 TBC1D4 WBP2 UGT3A2 BSG GLP1R FBXO32 STRN3 WNT7B SELENOS GNG10 SSTR3 CD24 GNG8 PTGDR CTNNB1 OCSTAMP
SPP1 TNFRSF1A EGR3 CPEB1 SIRT1 ACSBG1 CDK4 FOXO1 F7 PTGDS BCKDHB PPARGC1A CAV1 GLI3 CACYBP LPIN1 GNG3 CTSL UGT1A3 CRH FOSB MSTN PDCD7 SCGB1A1 PIK3R1
UTS2 EP300 PDGFA BMP7 VGF PTGER2 PRKAR1B GATA1 SRD5A2 MGARP CYP17A1 ALDH1A2 SREBF1 TXNIP CITED1 AKR1C2 GATA4 ITGA3 TPH2 TGFB3 ACADS SLC25A33 BCAS3 APOA1 AREG
RETN PPARGC1B GNG5 MYO5A KRT19 STC1 HSD11B2 HDAC5 DSG2 FAS MMP14 SLC18A2 WFDC1 STAR UGT1A1 TRIB3 CTSH OGT APOA2 UCP2 APRT ZNF703 SESN3 AQP4 GNG2
ALDH3A1 ACTA1 HOXB13 WNT10B ICAM1 NPFFR1 ADCY6 NR4A3 GNG7 SORT1 ACOD1 NPPA UGT2B4 UMODL1 BMP6 SLC34A1 TYMS GGH SIK2 DAG1 IGF2 TFAP4 CRIPAK FOS KCNJ10
ABCG1 MAX XBP1 GAL UPRT RAB12 TNF HCK PCK1 APOA5 VAMP2 TIMP3 HEY1 BAD SOST AQP2 CCKAR GFPT1 HMGCS1 UCP3 ENPP1 TSHB GPR173 UGT1A8 EPO
ADCY3 SCAP GNG12 CNGA3 TSPO FER FGF10 SFRP1 TNFSF4 RARA SPARC MMP19 SSTR4 UCN SLC25A36 TIMP4 UGT2B28 IRS2 LOX GPR83 CYP27B1 KRAS FOXA1 CCR7 PSPH
STAT1 PRKAR1A SLC9A1 CTSS ADM ACR ADRA1A LCK EIF2B1 KCNJ11 UGT1A10 MAPK15 AK2 CRHR2 NFKB1 GH1 CCN2 DSG1 PRKACG JUN CPEB2 STXBP3 ADIPOQ RERG AQP1
CALR MMS19 TRIM63 SRF APOC3 ASNS EGFR SERPINF1 IRS1 WT1 GPX4 PID1 IL1RN ADCY5 PLOD3 PPAT CCND1 GNG11 NR2F2 IGFBP5 GALP PLAT STAT3 ATP1A1 PTGFR
ZNF366 STK11 NPFFR2 AKR1C3 SLC27A1 NCOA6 PKLR ITGB1 MAOB NCOA2 SSTR2 RAMP2 YY1 NCOA4 FHL2 GCLC CITED2 RBP4 CASP8 AGTR2 INSIG2 EIF2B5 PRKAR2A ISL1 HADH
RAB10 LYN NR3C1 HDAC9 RNF14 TFF1 PPARG ITGA2 INSR SLC2A4 WDTC1 FOSL1 ACSL6 PTCH1 GNG4 UGT2A3 THBS1 PDX1 GPX1 SOX30 CPN1 UQCRFS1 ARG1 PIAS3 UGT1A5
PPARA MSX2 ADRA2A JUND BRCA1 HMOX1 UGT1A7 PGF KMT2D IGFBP2 GATA6 GIP SORBS1 IL6 RBBP5 AKR1C1 KIT INHBA GHSR TAT ESR1 IL10 PCSK9 AGRP OXTR
CDO1 GPER1 CXCL12 MEF2C PAX8 GNB3 FGB ABCC2 COL1A1 TUB GSTM3 SLIT3 KLF9 HCRTR1 RAB8A RELA PELP1 CCL19 MBP UGT2B10 JUNB FECH GJB2 PAQR7 FABP3
SMYD3 CCNA2 AVPR1B PARP1 ME1 HMGB2 TACR1 HPN YES1 FOSL2 ASH2L IDH1 ATP1A3 NCOA1 UGT2B7 GHRHR ADCY8 HNMT ANG ADCY1 PRKAR2B SSTR1 NTRK3 BCL2 UGT8
RAB13 PRLH GLP2R GCK BRAF RAB31 UGT2B15 BCHE PTEN LEP TFF3 CTSB CTNNA1 CREB1 GJA1 PDGFB NKX6-1 GOT1 WNT8B PTGS2 RAB8B

Link: http://amigo.geneontology.org/amigo/term/GO:0009725
